# age related macular degeneration 7

Organism: Saccharomyces cerevisiae S288C
Source: Alliance of Genome Resources disease annotations
Evidence codes: IEA electronic annotation

An age related macular degeneration conferred by variation in the HTRA1 gene on chromosome 10q26.

Associated genes (1):
- NMA111 (Nma111p): implicated via orthology, IEA based on HTRA1 (Hsa)

Identifier: DOID:0110019
Synonyms: ARMD7
Parent terms: is a age related macular degeneration
